# 2022-09-08 00:00:00

Organism: Mus musculus
Source: miEAA, miRTarBase mature

microRNAs (15):
- mmu-miR-149-5p
- mmu-miR-223-3p
- mmu-miR-297b-3p
- mmu-miR-323-3p
- mmu-miR-466a-3p
- mmu-miR-466d-3p
- mmu-miR-466e-3p
- mmu-miR-466n-3p
- mmu-miR-467g
- mmu-miR-568
- mmu-miR-669f-3p
- mmu-miR-669m-3p
- mmu-miR-703
- mmu-miR-760-3p
- mmu-miR-7b-5p
